Organism: Rattus norvegicus
Source: Rat Genome Database disease ontology annotations
Evidence codes: ISO sequence orthology

Genes annotated directly (1):
- Tmem216 (transmembrane protein 216): ISO from CTD; ISO from OMIM; ISO from ClinVar PMID:16199547; 1 more

Disease: Joubert Syndrome 2
A Joubert syndrome characterized by molar tooth sign on brain MRI, hypotonia, developmental delay, oculomotor apraxia, and breathing abnormalities that has material basis in mutation in the TMEM216 gene on chromosome 11q12.2.
Identifier: DOID:0110988
Synonyms: Cerebellooculorenal syndrome 2; CORS2; JBTS2; JOUBERT SYNDROME TYPE 2
Parent terms: is a Joubert syndrome; is a cystic kidney disease; is a Eye Abnormalities
